Relations of Homo sapiens ZNF615 in curated interaction databases, through Pathway Commons

ZNF615 interacts with ARHGAP24 (BioGRID) [PMID 36168627]; CBX3 (BioGRID) [PMID 34079125]; CUL3 (BioGRID) [PMID 35563538]; FYN (IntAct) [PMID 31413325]; VIRMA (BioGRID) [PMID 29507755].